Set: PMC2895650__F1
Species: Homo sapiens
Database: Harmonizome dataset PFOCR Pathway Figure Associations 2024
Description: Multi-Variant Pathway Association Analysis Reveals the Importance of Genetic Determinants of Estrogen Metabolism in Breast and Endometrial Cancer Susceptibility (Pathway Figure Optical Character Recognition, )
Study: PMC2895650
Link: https://pfocr.wikipathways.org/figures/PMC2895650__F1.html
Set type: pathway
Association: protein-pathway associations extracted from figures in published literature
Measurement: association by literature curation

Genes (7):
COMT, GSTP1, HSD11B1, NAT1, NAT2, STS, UGT2B4
